# Jaceosidin

Organism: Homo sapiens
Source: Probes & Drugs

Targets (4):
- MAPK14 (mitogen-activated protein kinase 14): biochemical pActivity 4.72
- TAS2R31 (taste 2 receptor member 31): cellular pActivity 4.95
- MAPK10 (mitogen-activated protein kinase 10): biochemical pActivity 4.72
- HSD17B2 (hydroxysteroid 17-beta dehydrogenase 2): biochemical pActivity 5.03
